Organism: Gallus gallus
Source: Gene Ontology annotations
Aspect: biological process
Evidence codes: IBA biological aspect of ancestor; IEA electronic annotation

Genes annotated directly (1):
- GMFB (glia maturation factor beta): involved in, IBA

Genes annotated directly: involved in, IEA (4):
CORO1B, CTNNA2, HIP1R, WDR63

GO term: negative regulation of Arp2/3 complex-mediated actin nucleation
Any process that stops, prevents, or reduces the frequency, rate or extent of actin nucleation mediated by the Arp2/3 complex and interacting proteins.
Identifier: GO:0034316
Parent terms: is a regulation of Arp2/3 complex-mediated actin nucleation; is a negative regulation of actin nucleation
Regulates: negatively regulates Arp2/3 complex-mediated actin nucleation
